Gene list: aspirin blocks signaling pathway involved in platelet activation
Species: Homo sapiens
Database: Harmonizome dataset Biocarta Pathways
Link: http://cgap.nci.nih.gov/Pathways/BioCarta/h_sppaPathway
Set type: pathway
Association: protein-pathway associations from curated pathways
Measurement: association by literature curation

Genes (17):
- F2 (coagulation factor II, thrombin)
- F2R (coagulation factor II thrombin receptor)
- F2RL3 (F2R like thrombin or trypsin receptor 3)
- GNAI1 (G protein subunit alpha i1)
- GNB1 (G protein subunit beta 1)
- GNGT1 (G protein subunit gamma transducin 1)
- HRAS (HRas proto-oncogene, GTPase)
- MAP2K1 (mitogen-activated protein kinase kinase 1)
- MAPK1 (mitogen-activated protein kinase 1)
- MAPK3 (mitogen-activated protein kinase 3)
- PLA2G4A (phospholipase A2 group IVA)
- PLCB1 (phospholipase C beta 1)
- PRKCA (protein kinase C alpha)
- PRKCB (protein kinase C beta)
- PTGS1 (prostaglandin-endoperoxide synthase 1)
- RAF1 (Raf-1 proto-oncogene, serine/threonine kinase)
- TBXAS1 (thromboxane A synthase 1)
